Organism: Homo sapiens
Source: Harmonizome dataset DisGeNET Gene-Disease Associations (part 1 of 2)
Set type: disease
Association: gene-disease associations curated from genetic association studies
Measurement: genetic association by data aggregation from genome-wide association and other genetic association studies

Genes (4878):
A1BG, A2M, AADAC, AADAT, AASS, AATF, ABCA1, ABCA2, ABCA4, ABCB1, ABCB11, ABCB4, ABCB5, ABCB6, ABCC1, ABCC2, ABCC3, ABCC4, ABCD1, ABCD2, ABCF1, ABCF2, ABCG2, ABI1, ABL2,
ABO, ACAA1, ACAA2, ACACA, ACADS, ACADSB, ACAN, ACAT1, ACAT2, ACCS, ACE, ACE2, ACER3, ACHE, ACIN1, ACKR3, ACKR4, ACKR5, ACLY, ACMSD, ACO1, ACO2, ACOT12, ACOT7, ACOT8,
ACOX1, ACOX2, ACP1, ACP5, ACR, ACRBP, ACSBG1, ACSL1, ACSL3, ACSL4, ACSM3, ACSS1, ACSS2, ACTA2, ACTB, ACTBL2, ACTG1, ACTG2, ACTL6A, ACTN4, ACTR1A, ACTR1B, ACTR3, ACVRL1, ACY3,
ADA, ADAM10, ADAM17, ADAM21, ADAM28, ADAM8, ADAM9, ADAMTS1, ADAMTS13, ADAMTS14, ADAMTS4, ADAMTS5, ADAMTS8, ADAR, ADARB1, ADCY5, ADD1, ADD3, ADGRB1, ADGRE1, ADGRE2, ADGRE5, ADGRF1, ADGRG7, ADGRL4,
ADH1A, ADH1B, ADH1C, ADH4, ADH5, ADH6, ADI1, ADIPOQ, ADIPOR1, ADM, ADM2, ADORA2B, ADORA3, ADRA1A, ADRA1B, ADRA2A, ADRA2B, ADRB2, ADRM1, AFAP1L2, AFM, AFP, AGA, AGAP4, AGBL2,
AGER, AGFG1, AGGF1, AGO1, AGO2, AGPS, AGR2, AGR3, AGRP, AGT, AGTR1, AGTR2, AGXT, AHCY, AHI1, AHNAK, AHR, AHSA1, AHSG, AICDA, AIF1, AIFM1, AIM2, AIMP2, AIP,
AJAP1, AKAP1, AKAP12, AKAP3, AKIP1, AKIRIN2, AKR1A1, AKR1B1, AKR1B10, AKR1C1, AKR1C2, AKR1C3, AKR1E2, AKR7A3, AKT1, AKT1S1, AKT2, AKT3, AKTIP, ALAD, ALAS2, ALB, ALCAM, ALDH18A1, ALDH1A1,
ALDH1A2, ALDH1B1, ALDH1L1, ALDH2, ALDH3A1, ALDOA, ALDOB, ALDOC, ALG1, ALK, ALKBH3, ALOX12, ALOX5, ALPI, ALPK2, ALPP, ALX4, AMACR, AMD1, AMELX, AMELY, AMER1, AMFR, AMPD1, AMPD2,
AMY1A, AMY1B, AMY1C, ANAPC1, ANG, ANGPT1, ANGPT2, ANGPTL1, ANGPTL2, ANGPTL3, ANGPTL4, ANGPTL6, ANGPTL7, ANGPTL8, ANKHD1, ANKRD36B, ANLN, ANOS1, ANP32A, ANP32B, ANPEP, ANXA1, ANXA10, ANXA11, ANXA2,
ANXA2R, ANXA3, ANXA4, ANXA5, ANXA6, ANXA7, AP1G1, AP2A1, AP2B1, AP2M1, APAF1, APC, APCS, APEX1, API5, APLN, APLNR, APOA1, APOA2, APOA4, APOA5, APOB, APOBEC1, APOBEC2, APOBEC3A,
APOBEC3A_B, APOBEC3B, APOBEC3F, APOBEC3G, APOBEC3H, APOC2, APOC3, APOC4, APOD, APOE, APOF, APOM, APOO, APP, APRT, AQP1, AQP3, AQP4, AQP5, AQP9, AR, ARAF, AREG, ARF6, ARFIP2,
ARFRP1, ARG1, ARHGAP1, ARHGAP11A, ARHGAP18, ARHGAP24, ARHGAP4, ARHGAP44, ARHGAP5, ARHGAP9, ARHGDIA, ARHGDIB, ARHGEF10L, ARHGEF2, ARHGEF28, ARHGEF39, ARHGEF5, ARHGEF9, ARID1A, ARID1B, ARID2, ARID4B, ARL2, ARL4C, ARMC10,
ARMH1, ARNT, ARNT2, ARPP19, ARR3, ARRB1, ARRB2, ART1, ARTN, ASAP1, ASAP3, ASB3, ASCL1, ASCL2, ASF1A, ASF1B, ASGR1, ASH2L, ASIP, ASL, ASNS, ASPG, ASPH, ASPM, ASRGL1,
ASS1, ATAD1, ATAD2, ATAD5, ATF1, ATF2, ATF3, ATF4, ATF5, ATF6, ATF7, ATG10, ATG12, ATG13, ATG16L1, ATG3, ATG4B, ATG5, ATG7, ATIC, ATM, ATN1, ATOH1, ATOH8, ATP1A1,
ATP2A3, ATP4B, ATP5PD, ATP6AP2, ATP6V0C, ATP7B, ATR, ATRAID, ATRIP, ATRNL1, ATRX, ATXN7, AURKA, AURKB, AVP, AVPR2, AWAT1, AXIN1, AXIN2, AXL, AZGP1, AZIN1, AZIN2, AZU1, B2M,
B3GALNT2, B3GALT5, B3GALT6, B3GNT2, B4GALNT1, B4GALT1, B4GALT7, BABAM2, BACE2, BAD, BAG1, BAG3, BAG6, BAGE, BAIAP2L1, BAK1, BAMBI, BAP1, BARD1, BARX1, BASP1, BATF2, BAX, BAZ2A, BBC3,
BCAM, BCAP31, BCAR1, BCAT1, BCHE, BCKDHB, BCL10, BCL2, BCL2A1, BCL2L1, BCL2L10, BCL2L11, BCL2L12, BCL2L13, BCL2L2, BCL2L2-PABPN1, BCL3, BCL6, BCL6B, BCL9, BCL9L, BCLAF1, BCO1, BCO2, BCOR,
BCORL1, BCR, BDH2, BDKRB2, BDNF, BECN1, BEX1, BEX2, BGLAP, BHLHE22, BHLHE40, BHMT, BID, BIN1, BIRC2, BIRC3, BIRC5, BIRC6, BIRC7, BLACAT1, BLCAP, BLMH, BLTP3A, BLVRA, BLVRB,
BMAL1, BMI1, BMP1, BMP10, BMP2, BMP4, BMP6, BMP7, BMPER, BMPR1A, BMS1, BMX, BNC1, BNC2, BNIP3, BNIPL, BOLA2, BOLA2B, BPIFA1, BPTF, BRAF, BRCA1, BRCA2, BRD1, BRD4,
BRD7, BRF1, BRI3, BRI3BP, BRINP1, BRMS1, BRMS1L, BRS3, BSG, BST2, BTBD10, BTBD3, BTBD7, BTC, BTG1, BTG2, BTG3, BTK, BTLA, BTRC, BUB1, BUB1B, BUB3, BUD31, BZW2,
C11orf96, C14orf180, C1GALT1, C1GALT1C1, C1QBP, C1QL1, C1QTNF6, C2, C20orf204, C3, C4BPA, C5, C5AR1, C6, C8orf33, C9, CA12, CA2, CA3, CA9, CAB39, CABIN1, CABYR, CACNA1G, CACNA1S,
CACNA2D1, CACYBP, CAD, CADM1, CADM2, CALCR, CALD1, CALML3, CALR, CAMKK2, CAMTA1, CAND1, CANX, CAP1, CAP2, CAPN3, CAPNS1, CAPRIN1, CAPZA1, CARD10, CARD14, CARD8, CARM1, CASP1, CASP10,
CASP14, CASP2, CASP3, CASP7, CASP8, CASP9, CASR, CAST, CASZ1, CAT, CAV1, CAVIN2, CBLL2, CBR1, CBS, CBX1, CBX2, CBX3, CBX4, CBX6, CBX7, CBX8, CCAR1, CCAR2, CCBE1,
CCDC178, CCDC50, CCDC6, CCDC8, CCDC88A, CCK, CCKBR, CCL1, CCL14, CCL15, CCL16, CCL17, CCL18, CCL19, CCL2, CCL20, CCL21, CCL22, CCL24, CCL26, CCL27, CCL28, CCL3, CCL4, CCL4L1,
CCL4L2, CCL5, CCN1, CCN2, CCN3, CCN4, CCN6, CCNA1, CCNA2, CCNB1, CCNB1IP1, CCNB2, CCNC, CCND1, CCND2, CCND3, CCNDBP1, CCNE1, CCNE2, CCNF, CCNG1, CCNH, CCNJ, CCNL2, CCNY,
CCR1, CCR10, CCR2, CCR4, CCR5, CCR6, CCR7, CCT3, CCT4, CCT6A, CCT8, CD109, CD14, CD151, CD160, CD163, CD19, CD1C, CD1D, CD200, CD200R1, CD22, CD226, CD24, CD244,
CD248, CD27, CD274, CD276, CD28, CD300C, CD34, CD36, CD38, CD3G, CD40, CD40LG, CD44, CD46, CD47, CD59, CD5L, CD68, CD69, CD74, CD80, CD81, CD82, CD83, CD86,
CD8A, CD8B, CD9, CD96, CDA, CDC123, CDC16, CDC20, CDC25A, CDC25B, CDC25C, CDC26, CDC34, CDC37, CDC37L1, CDC40, CDC42, CDC45, CDC5L, CDC6, CDCA2, CDCA3, CDCA5, CDCA7L, CDCA8,
CDH1, CDH11, CDH13, CDH15, CDH17, CDH2, CDH3, CDH4, CDH5, CDH8, CDHR2, CDHR5, CDK1, CDK10, CDK11A, CDK12, CDK13, CDK14, CDK15, CDK16, CDK2, CDK20, CDK2AP2, CDK4, CDK5,
CDK5RAP3, CDK6, CDK7, CDK8, CDK9, CDKL1, CDKL2, CDKN1A, CDKN1B, CDKN1C, CDKN2A, CDKN2B, CDKN2C, CDKN3, CDO1, CDSN, CDT1, CDX1, CDX2, CDYL, CEACAM1, CEACAM3, CEACAM5, CEACAM7, CEACAM8,
CEBPA, CEBPB, CEBPD, CEBPE, CEL, CELF1, CELSR1, CELSR3, CEMIP, CENPA, CENPE, CENPF, CENPH, CENPK, CENPM, CENPU, CENPW, CEP131, CEP20, CEP55, CES1, CETN1, CETP, CFAP20, CFAP52,
CFH, CFHR1, CFHR3, CFI, CFL1, CFLAR, CFP, CFTR, CGA, CHAD, CHAF1B, CHCHD2, CHD1L, CHD4, CHD5, CHDH, CHEK1, CHEK2, CHGB, CHI3L1, CHKA, CHL1, CHMP2B, CHMP4B, CHODL,
CHP1, CHPF, CHPT1, CHRM3, CHRNA3, CHRNA4, CHST11, CHSY1, CHUK, CIAO2A, CIAPIN1, CIB1, CIB2, CIC, CIITA, CILK1, CIMAP2, CIP2A, CIRBP, CISD2, CISD3, CISH, CITED2, CIZ1, CKAP2L,
CKAP4, CKLF, CKMT1A, CKS1B, CKS2, CLCA4, CLCN3, CLDN1, CLDN10, CLDN11, CLDN14, CLDN17, CLDN3, CLDN4, CLDN6, CLDN7, CLDN9, CLEC10A, CLEC11A, CLEC1B, CLEC3B, CLEC4C, CLEC4G, CLEC4M, CLIC1,
CLIC4, CLIP1, CLIP2, CLN3, CLOCK, CLPTM1L, CLSPN, CLTC, CLTRN, CLU, CLVS1, CMA1, CMKLR1, CMTM3, CMTM4, CMTM5, CMTM6, CMTR2, CNBP, CNDP1, CNDP2, CNN1, CNN2, CNOT1, CNOT4,
CNOT9, CNP, CNPY2, CNR1, CNR2, CNTF, CNTNAP4, COASY, COG8, COL11A2, COL15A1, COL18A1, COL1A1, COL1A2, COL25A1, COL3A1, COL4A3, COL6A3, COL8A2, COLEC10, COMMD1, COMMD3-BMI1, COMMD7, COMMD8, COMP,
COMT, COP1, COPA, COPS3, COPS5, COPS6, CORO1A, CORO1C, CORO7, CORT, COX5A, COX7B2, COX8A, COXFA4L2, CP, CP20, CPA4, CPA6, CPB2, CPD, CPE, CPEB1, CPEB3, CPEB4, CPNE3,
CPOX, CPS1, CPSF7, CPT1A, CPT2, CR1, CRABP1, CRAMP1, CRAT, CRBN, CREB1, CREB3, CREB3L3, CREB5, CREBBP, CRH, CRHBP, CRHR2, CRIP1, CRIPTO, CRIPTO3, CRISP2, CRISPLD2, CRK, CRKL,
CRLS1, CRMP1, CROCC, CRP, CRTAP, CRX, CRY1, CRY2, CRYAB, CRYL1, CRYZ, CSAG3, CSE1L, CSF1, CSF1R, CSF2, CSF3, CSK, CSMD1, CSN2, CSN3, CSNK1E, CSNK2A2, CSNK2B, CSPG4,
CSRNP1, CSRP1, CST1, CST3, CST6, CST7, CSTA, CSTB, CT83, CTAG1A, CTAG1B, CTAG2, CTBP1, CTBP2, CTBS, CTCF, CTCFL, CTH, CTHRC1, CTLA4, CTNNA3, CTNNB1, CTNNBIP1, CTNND1, CTNND2,
CTPS1, CTRL, CTSB, CTSC, CTSD, CTSH, CTSL, CTSS, CTTN, CTTNBP2, CUL1, CUL2, CUL3, CUL4A, CUL4B, CUL5, CUL7, CUX1, CX3CL1, CX3CR1, CXADR, CXCL1, CXCL10, CXCL11, CXCL12,
CXCL13, CXCL14, CXCL16, CXCL17, CXCL2, CXCL5, CXCL6, CXCL8, CXCL9, CXCR1, CXCR2, CXCR3, CXCR4, CXCR5, CXCR6, CXXC4, CXXC5, CYBA, CYBB, CYGB, CYLD, CYP11A1, CYP17A1, CYP19A1, CYP1A1,
CYP1A2, CYP1B1, CYP21A2, CYP24A1, CYP27A1, CYP27B1, CYP2A6, CYP2A7, CYP2B6, CYP2C18, CYP2C19, CYP2C8, CYP2C9, CYP2D6, CYP2E1, CYP2J2, CYP2R1, CYP2W1, CYP39A1, CYP3A4, CYP3A5, CYP3A7, CYP4A11, CYP4A22, CYP4B1,
CYP4F12, CYP4F2, CYP4F3, CYP51A1, CYP7A1, CYTH2, CYTH3, CYTIP, DAB2, DAB2IP, DACH1, DACT1, DACT2, DAP, DAPK1, DAPK2, DAPK3, DARS2, DBH, DBP, DBX2, DCAF1, DCAF13, DCAF4L2, DCC,
DCD, DCDC2, DCK, DCLK1, DCN, DCTN3, DCTN4, DCTN6, DCXR, DDAH1, DDB1, DDC, DDIAS, DDIT3, DDR1, DDR2, DDX1, DDX17, DDX19B, DDX20, DDX39A, DDX3X, DDX5, DDX53, DDX56,
DDX6, DEAF1, DECR1, DEK, DENND2D, DENND4A, DENR, DEPDC1, DEPDC1B, DEPDC5, DEPTOR, DERL2, DESI2, DEUP1, DFFB, DGAT2, DGKA, DGKG, DGKK, DHCR24, DHCR7, DHDDS, DHDH, DHX15, DHX33,
DIABLO, DIAPH3, DICER1, DIO1, DIO3, DIPK2B, DIRAS3, DIS3L2, DIXDC1, DKC1, DKK1, DKK2, DKK3, DKK4, DLAT, DLC1, DLD, DLEC1, DLG5, DLGAP5, DLK1, DLL1, DLL3, DLL4, DLX2,
DLX4, DMBT1, DMRT1, DMRT3, DNAH17, DNAH8, DNAJB1, DNAJB11, DNAJB4, DNAJC10, DNAJC3, DNAJC6, DNALI1, DNASE1, DNASE1L3, DNASE2, DND1, DNER, DNLZ, DNM1L, DNM2, DNM3, DNMBP, DNMT1, DNMT3A,
DNMT3B, DOCK8, DOK1, DPAGT1, DPP4, DPT, DPY30, DPYD, DPYS, DPYSL3, DRAM1, DRC4, DRG2, DROSHA, DSCC1, DSE, DSG2, DSN1, DTHD1, DTL, DUOX1, DUOX2, DUSP1, DUSP16, DUSP21,
DUSP28, DUSP4, DUSP6, DUSP9, DUT, DVL2, DVL3, DYM, DYNC1H1, DYNC2I2, DYNLL1, DYNLL2, DYNLRB1, DYNLRB2, DYRK3, E2F1, E2F2, E2F3, E2F4, E2F5, E2F6, E2F7, E2F8, EAF2, EBAG9,
EBF1, EBI3, EBNA1BP2, EBP, ECHDC2, ECHS1, ECM1, ECRG4, ECT2, EDIL3, EDN1, EDNRA, EDNRB, EEF1A1, EEF1A2, EEF1B2, EEF1D, EEF1E1, EEF2, EEF2K, EFCAB11, EFEMP1, EFNA1, EFNA3, EFNA5,
EFNB1, EFNB2, EGF, EGFL7, EGFR, EGLN1, EGLN3, EGR1, EGR2, EGR3, EHD3, EHHADH, EHMT2, EIF1, EIF2AK2, EIF2AK3, EIF3A, EIF3B, EIF3C, EIF3D, EIF3H, EIF3I, EIF3J, EIF3K, EIF4A1,
EIF4A3, EIF4B, EIF4E, EIF4E3, EIF4EBP1, EIF4EBP2, EIF4G1, EIF5, EIF5A, EIF5A2, EIF5B, EIF6, ELANE, ELAVL1, ELAVL2, ELAVL3, ELF1, ELF3, ELK1, ELK3, ELMO1, ELOVL2, ELOVL4, ELOVL6, EMB,
EML4, ENAH, ENC1, ENDOG, ENG, ENO1, ENOPH1, ENOX1, ENOX2, ENPP1, ENPP2, ENTPD2, ENTREP3, EOMES, EP300, EP400, EPAS1, EPB41, EPB41L3, EPCAM, EPHA1, EPHA2, EPHA3, EPHA4, EPHA5,
EPHA8, EPHB1, EPHB2, EPHB4, EPHB6, EPHX1, EPO, EPOR, EPS15, EPS15L1, EPS8, EPS8L3, ERBB2, ERBB3, ERBB4, ERBIN, ERCC1, ERCC2, ERCC3, ERCC5, ERCC6, EREG, ERH, ERN1, ERN2,
ERO1A, ERP29, ERRFI1, ESM1, ESR1, ESR2, ESRRB, ESRRG, ESS2, ETFA, ETFDH, ETHE1, ETNPPL, ETS1, ETS2, ETV4, EVA1A, EVI5, EXO1, EXOC3L2, EXOC7, EXT1, EYA1, EYA4, EZH2,
EZR, F12, F2, F2R, F2RL1, F2RL3, F3, F5, F7, F9, FA2H, FABP1, FABP4, FABP5, FADD, FADS1, FADS2, FAH, FAIM2, FAM111B, FAM168A, FAM180A, FAM3B, FAM3C, FAM43B,
FAM9C, FAN1, FANCC, FANCD2, FANCG, FANCI, FAP, FARP2, FAS, FASLG, FASN, FAT1, FAT4, FATE1, FBL, FBLIM1, FBLN1, FBLN5, FBN2, FBP1, FBRS, FBXL18, FBXL5, FBXO11, FBXO17,
FBXO22, FBXO31, FBXO5, FBXO8, FBXW10, FBXW11, FBXW4, FBXW7, FCAR, FCGBP, FCGR3A, FCGR3B, FCGRT, FCN2, FCN3, FCRL1, FDFT1, FDX1, FDXR, FEN1, FER, FERMT1, FERMT2, FERMT3, FES,
FETUB, FFAR2, FFAR3, FGF1, FGF13, FGF16, FGF17, FGF18, FGF19, FGF2, FGF20, FGF21, FGF3, FGF4, FGF5, FGF8, FGF9, FGFR1, FGFR2, FGFR3, FGFR4, FGFRL1, FGG, FGL1, FGL2,
FGR, FHIT, FHL1, FHL2, FHL5, FKBP11, FKBP4, FKBP5, FLI1, FLII, FLNA, FLNB, FLNC, FLOT1, FLOT2, FLT1, FLT3, FLT3LG, FLT4, FLVCR1, FMNL2, FMR1, FMR1NB, FN1, FNDC3B,
FNDC5, FOLH1, FOLR1, FOLR2, FOS, FOSB, FOSL1, FOSL2, FOXA1, FOXA2, FOXA3, FOXC1, FOXC2, FOXD3, FOXE1, FOXF2, FOXG1, FOXJ1, FOXJ2, FOXK1, FOXK2, FOXM1, FOXN1, FOXN3, FOXO1,
FOXO3, FOXO4, FOXP1, FOXP2, FOXP3, FOXP4, FOXQ1, FOXR2, FPR2, FRAT1, FRK, FRMD5, FRMD6, FRZB, FSCN1, FSD1, FSD1L, FSHR, FST, FSTL1, FSTL5, FTCD, FTH1, FTL, FTO,
FTSJ1, FUBP1, FUBP3, FUNDC1, FUNDC2, FURIN, FUS, FUT1, FUT2, FUT4, FUT5, FUT6, FUT7, FUT8, FUT9, FXN, FXYD3, FXYD5, FZD1, FZD2, FZD3, FZD4, FZD5, FZD7, G6PC1,
G6PD, GAB1, GAB2, GABARAPL1, GABPA, GABPB1, GABRA3, GABRB3, GABRD, GABRQ, GADD45A, GADD45B, GADD45G, GADD45GIP1, GADL1, GAGE1, GAGE4, GAGE5, GAL, GAL3ST1, GALK1, GALNT1, GALNT10, GALNT14, GALNT2,
GALNT4, GALT, GAPDH, GARS1, GAS2, GAS6, GATA2, GATA3, GATA4, GATA5, GATA6, GATAD1, GATD3, GBA1, GBA3, GC, GCA, GCG, GCK, GCLC, GCLM, GCNT3, GDE1, GDF11, GDF15,
GDF2, GDNF, GEM, GEMIN2, GEMIN4, GFAP, GFER, GFPT1, GFRA1, GFRA2, GFUS, GGA2, GGA3, GGCX, GGPS1, GGT1, GGT5, GGTLC1, GGTLC3, GH1, GHR, GHRL, GIMAP5, GIMAP6, GINS1,
GIT1, GJA1, GJB1, GJB2, GJE1, GKN1, GLB1, GLDC, GLDN, GLI1, GLI2, GLI3, GLIPR2, GLIS2, GLO1, GLOD4, GLP1R, GLRA2, GLRX3, GLRX5, GLS, GLS2, GLUL, GLYAT, GLYATL1,
GMDS, GMNN, GMPS, GNA12, GNA13, GNA14, GNAI2, GNAI3, GNAO1, GNAS, GNAZ, GNL3, GNLY, GNMT, GNPAT, GNRHR, GOLGB1, GOLM1, GOLPH3, GON4L, GOPC, GORAB, GORASP1, GOSR1, GOT2,
GP1BA, GP2, GPAA1, GPBAR1, GPC1, GPC3, GPC5, GPD1, GPER1, GPI, GPM6A, GPNMB, GPR137, GPR155, GPR158, GPR162, GPR183, GPR35, GPR37, GPR39, GPR42, GPRC5A, GPRC5C, GPRC5D, GPSM2,
GPT, GPT2, GPX1, GPX2, GPX3, GPX4, GRAMD1A, GRAP2, GRB2, GRB7, GRHL2, GRIK1, GRK2, GRK3, GRN, GRP, GSC, GSDME, GSK3A, GSK3B, GSKIP, GSN, GSTA1, GSTA3, GSTA4,
GSTK1, GSTM1, GSTM2, GSTM3, GSTO1, GSTO2, GSTP1, GSTT1, GSTZ1, GSX2, GTF2B, GTF2H1, GTF3A, GTPBP1, GTPBP4, GTSE1, GTSF1, GUCD1, GUSB, GYPA, GYPC, GYS2, GZMB, H1-0, H2AX,
H2AZ1, H3-3A, H3-3B, H3C15, H4C1, H4C11, H4C12, H4C13, H4C14, H4C15, H4C16, H4C2, H4C3, H4C4, H4C5, H4C6, H4C8, H4C9, HACD1, HAMP, HAO2, HAPLN1, HAS1, HAS3, HAT1,
HAUS3, HAVCR1, HAVCR2, HAX1, HBE1, HBEGF, HCAR1, HCFC1R1, HCRT, HDAC1, HDAC10, HDAC11, HDAC2, HDAC3, HDAC4, HDAC5, HDAC6, HDAC8, HDAC9, HDGF, HDGFL2, HDGFL3, HDLBP, HEBP1, HECA,
HEG1, HELLS, HELZ, HEPACAM, HEPN1, HERC4, HERC5, HES1, HES5, HES6, HEXIM1, HEY1, HEY2, HFE, HGF, HGFAC, HGS, HHEX, HHIP, HIC1, HIF1A, HIF1AN, HIF3A, HILPDA, HINT1,
HINT2, HIP1, HIPK2, HIPK3, HJURP, HJV, HK1, HK2, HLA-A, HLA-B, HLA-C, HLA-DOA, HLA-DPA1, HLA-DPB1, HLA-DQA1, HLA-DQA2, HLA-DQB1, HLA-DQB2, HLA-DRA, HLA-DRB1, HLA-DRB4, HLA-E, HLA-F, HLA-G, HLF,
HLTF, HLX, HMBS, HMGA1, HMGA2, HMGB1, HMGB2, HMGB3, HMGCR, HMGCS2, HMGN4, HMMR, HMOX1, HNF1A, HNF1B, HNF4A, HNRNPA1, HNRNPA2B1, HNRNPC, HNRNPD, HNRNPDL, HNRNPH1, HNRNPH3, HNRNPK, HNRNPL,
HNRNPU, HOMER1, HOOK1, HOOK2, HOXA1, HOXA10, HOXA11, HOXA13, HOXA9, HOXB13, HOXB7, HOXB9, HOXC6, HOXC8, HOXD10, HOXD13, HOXD3, HOXD8, HOXD9, HP, HPCAL1, HPDL, HPGD, HPGDS, HPN,
HPR, HPRT1, HPS5, HPSE, HPX, HRAS, HRC, HRG, HRH1, HRH3, HRNR, HSD11B1, HSD11B2, HSD17B1, HSD17B13, HSD17B2, HSD17B4, HSD3B2, HSF1, HSF2, HSF4, HSP90AA1, HSP90AB1, HSP90B1, HSPA12A,
HSPA14, HSPA1A, HSPA1B, HSPA1L, HSPA2, HSPA4, HSPA5, HSPA6, HSPA8, HSPA9, HSPB1, HSPB2, HSPB3, HSPB6, HSPB8, HSPD1, HSPG2, HSPH1, HTATIP2, HTN3, HTR1D, HTRA1, HTRA2, HUS1, HUWE1,
HYCC1, IAPP, IBSP, ICAM1, ICMT, ICOS, ICOSLG, ID1, ID2, ID4, IDE, IDH1, IDH2, IDO1, IDUA, IER3, IFI16, IFI27, IFI44L, IFIH1, IFIT3, IFITM3, IFNA1, IFNA13, IFNA2,
IFNA5, IFNAR1, IFNAR2, IFNB1, IFNG, IFNL1, IFNL2, IFNL3, IFNL4, IFT88, IGBP1, IGF1, IGF1R, IGF2, IGF2BP1, IGF2BP2, IGF2BP3, IGF2R, IGFALS, IGFBP1, IGFBP2, IGFBP3, IGFBP5, IGFBP7, IGSF11,
IHH, IKBKB, IKBKE, IKBKG, IL10, IL10RB, IL11, IL11RA, IL12A, IL12B, IL12RB1, IL13, IL13RA2, IL15, IL16, IL17A, IL17B, IL17D, IL17F, IL17RB, IL18, IL18R1, IL19, IL1A, IL1B,
IL1RAP, IL1RAPL1, IL1RN, IL2, IL20, IL21, IL21R, IL22, IL23A, IL23R, IL24, IL25, IL26, IL27, IL2RA, IL31, IL32, IL33, IL34, IL37, IL4, IL4I1, IL4R, IL6, IL6R,
IL6ST, IL7, IL9, IL9R, ILF2, ILF3, ILK, IMMP2L, IMP3, IMPDH2, ING1, ING2, ING3, ING4, ING5, INHA, INHBA, INMT, INPP4B, INPP5D, INPP5K, INPPL1, INS, INS-IGF2, INSR,
INSRR, INTS2, INTS3, INTS6, INTS8, INTU, IPO7, IPO8, IQGAP1, IQGAP2, IQGAP3, IQSEC1, IRAK1, IRAK3, IRAK4, IREB2, IRF1, IRF2, IRF3, IRF5, IRF7, IRGM, IRS1, IRS2, IRS4,
IRX3, IRX5, ISCU, ISG15, ISG20, ISM1, ISX, ISYNA1, ITCH, ITGA2, ITGA2B, ITGA3, ITGA5, ITGA6, ITGA7, ITGA9, ITGAM, ITGAV, ITGB1, ITGB2, ITGB3, ITGB4, ITGB5, ITGB6, ITIH3,
ITIH4, ITPR1, ITPR3, IVL, JAG1, JAG2, JAK1, JAK2, JAZF1, JDP2, JMJD6, JPT1, JPT2, JTB, JUN, JUNB, JUND, KANK3, KAT2A, KAT2B, KAT5, KAT6A, KAT7, KBTBD11, KCNA2,
KCNA5, KCND2, KCNE2, KCNH1, KCNH4, KCNH8, KCNJ11, KCNJ3, KCNK15, KCNK17, KCNK2, KCNK9, KCNN2, KCNN4, KCNQ1, KCNRG, KCTD10, KCTD11, KDELR1, KDM1A, KDM3A, KDM3B, KDM4B, KDM5A, KDM5B,
KDM5C, KDM6B, KDM8, KDR, KEAP1, KHDRBS1, KHK, KHSRP, KIF11, KIF14, KIF15, KIF18A, KIF18B, KIF1B, KIF20A, KIF20B, KIF22, KIF23, KIF26B, KIF2A, KIF2C, KIF3B, KIF4A, KIF4B, KIFC1,
KIR2DL2, KIR2DL5B, KIR2DS2, KIR2DS3, KIR2DS4, KIR3DL1, KIR3DS1, KISS1, KISS1R, KIT, KITLG, KL, KLB, KLF10, KLF11, KLF14, KLF17, KLF2, KLF4, KLF5, KLF6, KLF8, KLF9, KLHDC2, KLHL1,
KLHL2, KLHL21, KLHL35, KLK10, KLK2, KLK3, KLRB1, KLRC4-KLRK1, KLRD1, KLRK1, KMT2A, KMT2B, KMT2C, KMT2D, KMT5A, KNG1, KPNA2, KPNA3, KRAS, KRT10, KRT18, KRT19, KRT20, KRT23, KRT4,
KRT7, KRT8, KTN1, L1CAM, LAD1, LAG3, LAIR1, LAMA2, LAMA4, LAMA5, LAMB1, LAMC1, LAMC2, LAMP2, LAMTOR1, LAMTOR2, LAMTOR5, LANCL1, LAPTM4B, LARP6, LASP1, LAT, LATS1, LATS2, LBP,
LBR, LCAT, LCK, LCN2, LCP1, LDB2, LDHA, LDHB, LDLR, LECT2, LEF1, LEP, LEPR, LETM1, LETMD1, LGALS1, LGALS14, LGALS3, LGALS3BP, LGALS4, LGALS9, LGR5, LGSN, LHB, LHPP,
LHX3, LIF, LIFR, LIG4, LILRB1, LILRB2, LILRB5, LIN28A, LIN28B, LIN52, LIN7A, LIN9, LIPE, LIX1L, LLGL1, LMCD1, LMLN, LMNA, LMNB1, LMNB2, LMO2, LMO3, LMTK2, LNPEP, LNPK,
LNX1, LOC101060233, LOC102723971, LOC102724023, LOC102724197, LOC102724428, LOC102724560, LOC105371045, LONP1, LOX, LOXL2, LOXL4, LPA, LPAR1, LPAR2, LPAR3, LPAR6, LPCAT1, LPCAT3, LPIN1, LPL, LPXN, LRAT, LRG1, LRIG2,
LRP1, LRP10, LRP5, LRP6, LRPAP1, LRPPRC, LRRC1, LRRC28, LRRC59, LRRC7, LRRC8A, LRRFIP1, LRSAM1, LSP1, LTA, LTAP1, LTB, LTBP1, LTBP2, LTBP3, LTBR, LUZP1, LXN, LY6D, LY6E,
LY9, LYPD5, LYVE1, LYZ, LZTFL1, LZTS1, MACC1, MACIR, MACROD1, MACROH2A1, MAD1L1, MAD2L1, MAD2L1BP, MAF1, MAFB, MAFF, MAFG, MAFK, MAGEA1, MAGEA2, MAGEA2B, MAGEA3, MAGEA4, MAGEA6, MAGEC2,
MAGED4, MAGED4B, MAGEE1, MAGEH1, MAGI1, MAGI2, MAGT1, MAK16, MAL, MAL2, MAN1A2, MAN1B1, MAN2A1, MANF, MAOA, MAOB, MAP1LC3A, MAP1LC3B, MAP1S, MAP2K1, MAP2K2, MAP2K3, MAP2K6, MAP2K7, MAP3K1

Gene set: Liver Carcinoma
A liver cancer that has_material_basis_in epithelial cells. (Human Disease Ontology, DOID_686)
Link: https://www.disgenet.org/browser/0/1/0/C2239176
